Gene list: hyperlipidemias
Species: Homo sapiens
Database: Harmonizome dataset GAD Gene-Disease Associations
Set type: disease
Association: gene-disease associations curated from genetic association studies
Measurement: genetic association by data aggregation from genome-wide association and other genetic association studies

Genes (41):
- ABCA1 (ATP binding cassette subfamily A member 1)
- CETP (cholesteryl ester transfer protein)
- CYP2C9 (cytochrome P450 family 2 subfamily C member 9)
- ABCB1 (ATP binding cassette subfamily B member 1)
- PLTP (phospholipid transfer protein)
- MVK (mevalonate kinase)
- PPARG (peroxisome proliferator activated receptor gamma)
- SREBF2 (sterol regulatory element binding transcription factor 2)
- APOC3 (apolipoprotein C3)
- SLCO1B1 (solute carrier organic anion transporter family member 1B1)
- MMAB (metabolism of cobalamin associated B)
- ABCG8 (ATP binding cassette subfamily G member 8)
- HMGCR (3-hydroxy-3-methylglutaryl-CoA reductase)
- CYP3A4 (cytochrome P450 family 3 subfamily A member 4)
- LPL (lipoprotein lipase)
- SCARB1 (scavenger receptor class B member 1)
- APOA2 (apolipoprotein A2)
- CYP7A1 (cytochrome P450 family 7 subfamily A member 1)
- CYP3A5 (cytochrome P450 family 3 subfamily A member 5)
- KCTD10 (potassium channel tetramerization domain containing 10)
- LRP2 (LDL receptor related protein 2)
- ACSM3 (acyl-CoA synthetase medium chain family member 3)
- APOE (apolipoprotein E)
- LIPC (lipase C, hepatic type)
- APOC2 (apolipoprotein C2)
- ACE (angiotensin I converting enzyme)
- APOA4 (apolipoprotein A4)
- LDLR (low density lipoprotein receptor)
- FDFT1 (farnesyl-diphosphate farnesyltransferase 1)
- SCAP (SREBF chaperone)
- APOA1 (apolipoprotein A1)
- LCAT (lecithin-cholesterol acyltransferase)
- TCF7L2 (transcription factor 7 like 2)
- ABCG5 (ATP binding cassette subfamily G member 5)
- CYP2C8 (cytochrome P450 family 2 subfamily C member 8)
- SREBF1 (sterol regulatory element binding transcription factor 1)
- CYP2D6 (cytochrome P450 family 2 subfamily D member 6 (gene/pseudogene))
- SLC10A1 (solute carrier family 10 member 1)
- NPC1L1 (NPC1 like intracellular cholesterol transporter 1)
- SOAT1 (sterol O-acyltransferase 1)
- APOB (apolipoprotein B)
